Disease: neurodevelopmental disorder with cataracts, poor growth, and dysmorphic facies
Species: Homo sapiens
Database: Alliance of Genome Resources disease annotations
Description: A syndrome that is characterized by impaired intellectual development with absent language and short stature and that has material basis in homozygous mutation in the INTS1 gene on chromosome 7p22.
Identifier: DOID:0070346
Synonyms: INTS1-RELATED CONDITION; NDCAGF
Parent terms: is a syndrome; is a cataract; is a Facies; is a Neurodevelopmental Disorders; is a Growth Disorders
Evidence codes: IAGP association of genotype and phenotype; IEA electronic annotation

Associated genes (1):
- INTS1 (integrator complex subunit 1): implicated, IAGP | implicated via orthology, IEA based on ints1 (Dre)
